Gene set: respiratory tube development
Species: Homo sapiens
Database: Harmonizome dataset GO Biological Process Annotations 2023
Description: The process whose specific outcome is the progression of the respiratory tube over time, from its formation to the mature structure. The respiratory tube is assumed to mean any tube in the respiratory tract. (Gene Ontology, GO_0030323)
Link: http://amigo.geneontology.org/amigo/term/GO_0030323
Set type: biological process
Association: gene-biological process associations from curated gene annotations
Measurement: association by literature curation

Genes (28):
ABCA3 BAG6 BMP4 CCDC39 CCDC40 CEBPA CHI3L1 DNAAF1 FGF7 FGF9 FGFR2 FOXF1 GLI2 HECA ITGA3 LOXL3 NKX2-1 NPHP3 PCSK5 PDPN POLR2D PROX1 SHH STRA6 TCF21
VEGFA WNT7B ZIC3
